Gene set: hsa-miR-383
Species: Homo sapiens
Database: Enrichr library TargetScan microRNA 2017
Set type: predicted targets of a microRNA
Resource: http://www.targetscan.org/

Genes (1953):
HIF3A, LSAMP, SCAI, PEAK3, FYTTD1, TNNI1, PTGIS, MAF, MAP3K2, MAFG, DMRTB1, OSBPL2, PAPOLG, DCX, SMIM15, GLIS3, EPN3, ISOC1, TIPRL, TEX261, SHISA3, AGBL4, STXBP5, RHAG, LIPT2,
COL4A3, RHOB, COMMD7, AK3, KCNK13, SLC10A4, TMEM9, TAF4, AKAP5, TSN, ST8SIA3, PLD1, UBR7, AHCY, DSTYK, ARMH3, MEAF6, CNPY2, DIAPH3, CLCN5, DSCR4, PSMB2, AFAP1L1, SLC35D2, CNOT4,
PPP6R2, RAP2B, EPCIP, DEPTOR, EIF5A2, ZNF410, DNMT3A, FAM76B, TMEM182, FECH, MXRA7, OIP5, UNC5B, ITGB1BP1, DHX36, DLG5, TLX1NB, GSPT1, RBBP4, RASSF2, MBP, FHL5, SFTPB, CCN2, LRRC14,
GPD1L, VCP, STAT3, RAPGEF6, STIL, ADCY6, MMUT, GFRA1, KCTD2, USP18, PHACTR2, GPR55, RNF213, TM4SF18, PEAR1, TRMT1L, TPRG1, THUMPD3, DZIP1L, HDAC8, KCNJ10, JADE2, TJP2, TNFSF13, UNC45B,
NR2E3, ZKSCAN8, COL11A1, LUZP2, ARSJ, GALNT13, FKBP4, MAP7D3, MEGF8, SLC35A3, KTI12, YOD1, DTWD2, PRTG, UBE2QL1, CMC4, VEGFA, ST7L, CAMKK2, GAB2, MIR1915HG, BRCC3, MAVS, KANSL3, TRIM37,
SYPL2, SH3PXD2B, PGR, ARL3, SLC35A2, RFC2, FBXO5, TSHZ2, C2orf81, TRIM6, WDR26, SLFN11, IL12B, GFAP, IMPACT, RUNX2, TMEM41B, ARHGEF7, MANBAL, FLYWCH1, CRTC1, ODR4, SRGAP3, UBL3, VGLL3,
TRPS1, RBM24, ZNF320, AMOT, AIF1L, FNDC5, WASF3, ZIC3, KCTD1, ADCY2, FBXL20, LINC00598, SLC25A40, STRAP, NR2C1, ST8SIA4, ATP8A1, DIRAS1, IRAK4, DPYSL5, MDM4, KRTAP9-3, RPL36A-HNRNPH2, CX3CL1, GBP5,
HIF1AN, HOMEZ, SMAP2, ZNF37A, GDE1, YEATS2, MAL2, N4BP1, CXCL16, DMTF1, SLC15A4, SFRP1, BMP7, SH3TC2, LIG4, CASP2, PDE6A, SLC5A1, KRTAP9-4, C15orf40, SLC7A4, SMARCA5, KIRREL1, SFN, TMEM168,
SULT2A1, SORBS1, STK35, CFLAR, TFAP2B, POC1B, EDN1, RCAN2, GLRX5, PIP4P2, GPX6, CEP104, UBE2J1, KCNQ3, HRH4, IP6K1, CPSF6, TMEM45B, ZIC1, ZYG11B, DDX21, PRKCQ, STC2, ZNF280B, DGKQ,
YTHDC2, CTDSPL2, MPV17L, STX17, PYCR1, PPP1CB, HTR4, SPHK2, TMEM143, CEP97, FCHSD1, NSD2, ARMCX5-GPRASP2, CYP4F11, PPM1A, TLE5, TRAF1, PPM1H, GPR180, SPART, LARGE1, BLOC1S6, KIF5B, RBBP6, TOP2A,
PCSK7, TBC1D28, CCDC15, MDM2, ATG5, GRID2IP, BTN3A1, RCSD1, TIRAP, FSTL1, BCAS3, INSIG2, KLLN, HOOK1, ANKRD13C, LGMN, VPS53, CD274, ADAMTS5, FAABTP, PRKAR1A, TRIB2, ADGRL3, SNX19, ACTMAP,
MAPK1IP1L, CDR2, KIF13B, CCDC25, TBC1D24, DDIT4, ZBTB21, FAM117B, ANKRD42, PLEKHB2, ACVR1B, DENND1B, FUT1, VAMP7, EPAS1, FXN, CYP11B2, FUT9, CRTAM, FIGNL2, ABHD10, SOCS4, ANXA5, TMEM169, ACTG1,
MREG, AQP2, MYO1A, CHD6, FGF11, PTGDR2, PLEC, RBFOX2, SSR1, APP, C2orf72, SCD, ABLIM2, GRIN2A, ATP1B4, ADAMTS17, SLC45A3, RRP7A, NPEPPS, CCSER1, TRAT1, AGO4, PLA2G4A, KLHDC7A, DISC1,
CNIH1, F13A1, LRAT, ECE1, VTCN1, RIMOC1, KLF12, CCDC144NL, ZPLD1, TMEM215, RALGAPA2, FGF19, MSMP, ZBTB33, HSDL2, LMF1, SCN3B, MICU3, CLDN11, IKZF1, AKAP6, MTMR7, ARID1B, CFAP418, VMA12,
STK40, CALCRL, FXYD4, MLLT11, TFR2, PARVA, ST8SIA1, KREMEN1, ZNF195, ILF3, PLBD2, MGA, SLC26A4, STYX, TADA1, TRAPPC8, EIF5AL1, WIPI2, TRMT10B, SLC24A1, CALD1, PRRX1, ZNF300, PIP5K1B, CEP85L,
ANTXR1, SH3KBP1, EYS, TBC1D22A, FOXN2, POGK, HOXD9, YWHAB, PLCL1, TRPA1, PYCARD, ZNF780A, TBC1D20, SHTN1, SLC7A11, CHST14, DNAL1, ALG10B, ZNF471, EPB41L4B, SARAF, STAU2, MCUR1, NSD3, TMEM105,
RPL22L1, UBAC1, MTHFD2, THEMIS2, PPP1R10, CDC40, KIAA0408, KANSL2, PRKACB, ABCB5, CDV3, MED13, PSMB11, KCNAB1, ABCC10, ASB4, AP3S2, CCDC141, TXNDC5, BCCIP, MPRIP, SMC1A, GM2A, KAT2A, SOD2,
PRSS16, PARG, CNDP2, CCR2, TMED9, PEG10, ITGB3BP, POTEM, KLHDC10, LGR6, TRIM10, XRN2, TMX1, THRB, E2F6, STX6, ORAI2, MTCL3, KLHL6, KANK2, POT1, DGKE, SVIP, AK4, TRPC6,
CNTD1, CC2D1B, EIF4EBP2, PGBDF, PBX1, FOXN3, DOK6, PRC1, TCHP, GRWD1, KATNAL1, SLC2A2, VAX1, YIPF5, RPP30, CDC42SE2, FOXO3, TRDMT1, AADACL3, SLC25A15, PADI1, HSPA13, CYP27C1, ZKSCAN1, CLMN,
UNC13A, IQSEC3, ZNF71, QRSL1, PCGF5, ITGAL, TMEM187, PIP4K2C, FBXO33, FRAT1, KANK1, GTPBP10, PCDH17, PAPOLB, ZBTB10, RTKN2, ZNF747, NR2C2, PSEN1, HDAC9, BTN3A2, GRK3, PRUNE2, ZBTB43, TIMM17A,
TUBB, VPS37A, PAFAH1B2, FABP3, LGR4, ABHD15, ZDHHC9, ADAM22, RPP14, MAB21L3, SCUBE3, TBX19, COLEC10, NDOR1, SNX20, PLEKHA2, DCHS2, CELF2, PPP1R3D, SYNPO2, KCNMA1, ACTR8, IL33R, HNRNPH1, TMPRSS11BNL,
LCORL, PGAM5, NCCRP1, SDE2, IPO9, PALD1, EPHA3, SLC5A7, TMEM201, RAB27B, VRTN, OPN3, HELZ, CISD2, PTPRO, PRH2, RNF41, UBE2Z, SP100, MALL, BCL2L2, PHF20, LYNX1, SCN4B, ITGA10,
SIK3, TUBB1, CADPS2, ANKRD11, NUCLEOLIN, PRUNE1, NAA60, IL1R1, OTX2, COL23A1, NT5M, ANKLE2, NR2F6, NCOA3, STX12, MINDY1, AKAP10, ZFTRAF1, MS4A10, GPR155, TIMM8A, ITPR2, CLEC5A, DNAJB1, ZNF19,
FBXL17, TCF4, DUS4L, UBE2Q1, MTUS1, ZNF763, CASP10, WT1, COL18A1, STK17A, KCTD7, STK17B, NOTCH2NLA, RAX, SLC26A1, GSTM4, CREG2, MPPED2, ZNF496, KDELR3, ATXN1L, KRAS, RAB1A, PHF21A, MAPK10,
FZD8, AIPL1, GSTCD, MTPN, ZNF829, SPATA6L, PGD, MOXD1, RBSN, CEACAM8, AK2, CDC42BPA, THAP1, CALCA, CRIPT, KCNS2, ZNF555, NUCKS1, ANO5, ARHGAP27, FCHSD2, PIN4, DNAJA4, RALGPS2, MID1,
C19orf12, PATE4, PAN3, DNAAF9, MLPH, TNFSF12-TNFSF13, PFKFB2, PEX13, KNG1, CDK5R2, HBS1L, LAMP2, ZNF652, ZNF28, C10orf71, NEK7, NEK9, HIPK2, LGI2, SLC37A3, PLCB1, SMYD1, AKAP12, PHKB, PANK1,
PPP1R12A, TENT4A, TMEM212, SETX, ZC2HC1A, TYW5, RSBN1, TRIO, SOX5, RGS5, ATP10D, EYA3, TAF9B, HDHD5, TUBGCP4, DEDD2, ZNF578, GANC, C16orf54, RASA4, MYRF, BBX, ABLIM1, PLEKHS1, APOBEC3A,
SLC25A26, ATG2B, TGOLN2, EVI5, DSEL, CD109, TNPO1, DCTN4, RASSF8, FASTKD2, CCND2, MARCHF3, PRDM5, ZNG1B, CNTNAP3B, SLAMF6, KCTD4, SHC3, PTPRT, CERT1, PPFIA4, HAS3, ZNF91, BHMT, COL11A2,
MAPKAP1, LIN28A, KLHL42, CFAP161, P2RX6, ZNF605, F2R, SLC4A9, ZNF599, PRKN, ADCY3, EMB, PPM1E, IL17REL, CACNG8, MCFD2, FUNDC2, PRRT1, BTLA, PPM1B, MEST, GAST, DOCK8, DCTN5, FAM120C,
NIP7, TMEM218, STS, ZDHHC20, AHCYL1, PAG1, HS2ST1, GALNT7, TAF1, MLANA, HTRA3, SERTAD2, ZNF70, CD28, PIAS3, VAPA, ZNF764, NOC3L, SRSF2, FAM177B, LINC01565, TOMM34, MINAR1, PIP5KL1, GYPA,
CTPS2, WIPF2, NID2, RAB39B, FRAS1, APOBEC3B, FHIP2A, SPATS2, ZNF766, STAMBP, LYRM7, PGM3, ADAM12, STRBP, IYD, FAM43B, GGACT, SKAP1, CYB561D1, DLC1, UBL4B, GDNF, MRPS18C, PKNOX2, EPB41L5,
HPGD, F8, ADSS2, CD300LF, ITGA9, STN1, DNAJC5, TRIM9, ODF2L, UPP2, ADAM30, NUDT18, SLITRK4, PDK3, LSP1, JRKL, HNF4A, SLC25A23, RAB8A, DGKB, PDE4A, PIP5K1A, DEPP1, NDRG3, PATJ,
MPC2, ICAM1, DYNC1LI2, SPTB, SST, RNF170, ZDHHC18, BMP8B, TLE3, STK4, NR3C2, NSL1, TEX36, TRMT9B, FGF9, SLC39A3, HUS1, CSRNP3, THPO, MACC1, CDON, FAM163A, ASB3, PTPN14, PRKAG1,
TSPAN12, FUS, CDHR1, RAB7A, RNPEP, RPS6KC1, AKR1B10, FLT1, BLTP2, VCPIP1, PRR27, ATP6V1G2, GGA2, SPRY1, ZCCHC3, PRSS23, TANC2, RBM27, HTR3E, COX11, NCAM2, SESN3, SPPL2B, RBMS1, BTBD9,
LCLAT1, STMN1, PAX5, PGPEP1, DAPK1, MAGI2, PTPRE, HOXB6, SLC6A12, TRIM66, NDRG1, FBXL7, SEL1L, P4HB, CACUL1, PDE11A, FAM216B, MYO7A, CAPNS2, RTL10, GP1BB, CPB2, CPNE3, MRPS23, NGLY1,
C2orf68, TRMT5, ELF5, CAV1, PIKFYVE, MYOCD, LIFR, SLC2A13, MMP24, TICAM2, CHRNE, CD34, SERP2, GAS7, MUC5B, CDK17, AMBRA1, GOLGA6B, RAB22A, CFAP300, AFDN, TPM3, NCAM1, SH2D4A, EXOC5,
FOXF1, TMEM87A, SPTLC2, ZNF706, FRYL, HSPB7, FUBP3, TNFAIP8, CELF3, DPY19L3, WWC1, SYNGR1, KCNA6, THBS1, C5, FAM169A, MSL2, NHERF1, KDM1B, TNIP3, SLC6A2, OSTM1, NXPH1, NWD1, EIF4E3,
GTF2E1, CHRM5, SLC41A1, SEMA5A, CREB1, ARHGDIB, XIAP, MOB4, SIDT1, MEX3A, PARD6G, ARHGAP28, RABGAP1, ALDH1L2, PHKG2, E2F3, UNC5C, CNDP1, PRKCE, MMRN2, FBXO32, SLC24A2, DLD, FGF13, ITPKB,
SCARA5, DDX54, NPAT, DSC2, WNT2, CYTH1, MBNL3, VANGL1, APLNR, SRSF8, PHLDA1, ZC3H12C, ATP13A3, ZC3H13, LBP, KDM1A, MTURN, SACS, SREK1IP1, PRRC1, TRIM26, MSR1, UQCC1, RAPH1, GPBP1,
C10orf55, CELF6, ASB7, IRF1, CLIC5, SIKE1, EDNRA, FOSB, UBE2N, PRAMEF4, RAD51AP1, C11orf87, SAA2, SLC22A5, PDLIM2, LHX6, SNAP29, WDR44, SOX8, PLP1, SOX6, PRR3, CREB3L4, IL12A, SASS6,
KRT80, RAC2, ACAD11, SLC9A8, HDAC2, HNRNPDL, KPNA4, PRAMEF9, LPP, PAX3, ANKS6, DLG3, GATD3, GTPBP1, GCOM1, RBM8A, SLC22A11, AHRR, CYS1, STX1A, FOS, C7orf57, MAPK12, PRAMEF15, EDA2R,
HAP1, TRIM44, PPP1R16B, UBXN10, PLA2G3, KBTBD4, TADA2B, BCL2, HNRNPH3, PPARGC1B, PERP, ROBO2, ZNF618, ADRA1D, ZNF704, HMGN2, NFX1, SLC20A2, EPM2A, THAP10, PDE4D, NFYA, ENDOD1, NPAP1, SOFU1,
KIAA1549, TBC1D12, SEMA4A, ZBTB39, SLC6A19, GCNT4, RETREG1, GFPT2, ZSCAN23, ZNF557, PLCXD3, ELAVL2, MED19, ATR, DZIP1, WBP2, PLEKHA8, MBD2, AHCYL2, USP31, CT62, GSR, ZSWIM7, BPIFA3, COG2,
GNL1, AKR1B15, NT5C1B, DTX4, PAGR1, SIK2, RAB6B, KDM8, SOX11, MSRB2, CELSR1, STRA6, TMEM161B, PIK3R1, AGO3, WAC, ZNF648, TRIM68, CCNT2, GATA6, AGFG1, HIP1, GPX5, MUC20, ERG28,
PAK2, SNTB2, IRAK3, PFKM, DNAJB2, RIMS3, DIO2, THNSL1, RNF8, EIF2A, LRRC8C, ABCG5, PHACTR3, TSPAN9, NF2, IGSF1, PGRMC2, TMF1, ZC3H12B, LCN10, ROBO3, SHISAL1, ZNF470, MBD1, IPO5,
NAV3, DBF4, NFASC, SLC7A1, USP46, CBLN3, HTR2A, TNIP2, FOXK2, DOK3, CLSTN2, TOMM20, SORCS1, C3orf38, DGAT2L6, IL1RAP, DHRS13, NQO1, ADGRF3, ZBED4, GPALPP1, GLS, CA5B, SLC24A3, AGO1,
ZMYM2, TBC1D30, SP6, NEMP2, PURB, LIX1, AKAP7, SHPK, KBTBD12, PTPN1, BAHCC1, CDK6, TFB1M, ATG13, TENM2, RPRD1B, ANKUB1, NUDT16, CLDN12, RAP2A, SMC2, VPS54, ITGB8, NFAT5, POFUT1,
MCTS1, TRIM32, LILRA6, ELN, RGS4, RPS6KA5, MROH1, SV2B, PTGR3, CHURC1, GPHRB, TTC1, MSX1, KHNYN, CLEC17A, HCAR1, ITSN1, PARP2, GPX8, HS3ST2, NDUFA10, CA3, GFUS, ATXN3, CDCP1,
TMEM98, SESTD1, RAB3D, DBR1, TNFSF10, ARHGAP4, ZNF778, KAZN, IFI44L, PAAF1, CRKL, SLC30A8, RBBP9, IL17A, VPS72, DDX51, ZNF839, RAPGEF2, CYP2U1, ADRA2B, SLC25A29, ZNF148, NIBAN1, GJA5, TMEM59,
KIAA1210, NCKAP1, SLC13A3, DIDO1, PAPPA, ANKH, APAF1, ADM2, NFATC2IP, CIDEB, CACNB4, CRLS1, PRRG1, ZNF26, ACER3, CHD2, SLFN13, KY, PDE7A, S100B, MLC1, RHOBTB1, PSTPIP2, RIPPLY3, RAD52,
DAP, TRIM14, CXCL12, TNFSF14, NUDT19, H2AZ2, ATAD3C, GXYLT1, AGPAT5, ZKSCAN2, SLC37A2, NRBP2, ZC3H18, SLC25A48, MIR646HG, SMAD2, PPP2R2C, LGALSL, B3GALNT1, AP3M1, ACSM5, ZNF75D, COL19A1, PAX6, ZNF740,
ZNF275, SLC35F1, ZNF507, ERBB4, RSU1, RBM3, ZDHHC17, AFF1, ARHGEF6, AMN1, STPG1, GADD45G, ABCG1, ARHGEF9, POLR2C, EFHC1, SGMS2, C1QTNF1, DNAJB14, AKAP17A, POM121, TMLHE, RALB, EPM2AIP1, PGM5,
SLC12A6, FMN1, OPN1MW, C5orf22, TBCK, SLC5A9, SRGAP1, PLEKHG4B, PEX19, XKRX, PCLO, ATXN7L3B, PLEKHA7, KDF1, FAM120B, PIP4K2B, EEF2K, FBLN1, CYP26B1, CARF, RASAL2, HDDC3, SEC14L5, TNRC6B, HYCC2,
RBM39, RPL41, RNF141, CD300LB, HLA-DPA1, UCP2, VPS41, SOCS3, SPTLC3, VPS35, PRDX3, GAS1, GPR158, LONRF2, ETV6, FRS2, SP1, C11orf58, ITPK1, KPNA6, GAB4, MOB1B, ELMOD1, SUSD4, SC5D,
UCK1, HNRNPA1, GK5, MB, NXPH3, FBXW2, CBFA2T3, CMTR2, DIABLO, AFF3, EPB41, SCOC, SLC30A6, VSIG10, NKD1, CFH, RCBTB2, PRTFDC1, C1orf52, UBE2G2, MOBP, CYP27B1, ROGDI, FAM174B, ADPGK,
SLC4A4, RDH12, MORN4, EIF4B, FABP7, ZNF451, CDK5R1, ZFP3, EXD2, APOL4, RIMS2, OTX1, ZNF264, TBCEL, BNIP3L, VPS26A, DAZAP2, EBF1, KPNA1, MAPK13, TREML2, LRRTM3, TMOD2, TTYH2, ZNF814,
TMEM220, OTUD4, ZHX1, MEF2C, SYTL2, CASK, ZNF793, MEGF10, PDCD2, SLC35B4, ZFP41, CPLANE2, APOBEC3G, SERINC5, MCTP2, KLF16, AS3MT, KRTAP1-5, RASL10B, MMD, RNASE13, GRID1, SMC1B, MESD, HOOK3,
CACNA1C, PPP1R9A, SLC9A5, ELL2, C16orf90, SCARA3, SEC63, DENND5B, FMNL3, ATP11B, LARS2, GABRB3, SLC1A4, SH3BP2, ZNF609, ZNF331, DCUN1D4, DNAI1, PCDHB12, ERP44, ZFP28, AP2B1, SPAST, SYNJ2BP, LYPD5,
SCRT1, CNTNAP2, KIF3B, DR1, GALNT4, APOL6, RALGPS1, CDC73, E2F7, GALNT6, STRN, DHTKD1, TMEM230, MBTD1, LRRC8E, RNF157, CTSB, SSTR1, LAMC2, PLXDC1, CIRBP, PLXNC1, NBEA, MYEF2, GORASP1,
CCDC93, HHLA2, N4BP3, NOLC1, MRM3, KCNA2, CDH12, ZNF587, BCL2L13, MYT1L, COLGALT1, WDR7, APOOL, ZMAT4, DLG2, AGPAT3, IQSEC2, SOCS2, YTHDC1, ADIPOR2, PRELP, GLDN, RILPL1, SH3RF3, SLC31A1,
PSME4, MKLN1, KIF1B, ANAPC16, EPN2, CALN1, CA13, WDR48, COA5, KICS2, PLA2G4D, STEAP2, SLMAP, B4GALT1, NOL10, ZNF566, LCE2C, ENPP6, NLGN2, TMEM138, AZI2, ZNF510, NAPEPLD, NAA15, SEC14L1,
MET, SAP30L, ADAM10, CBFA2T2, PKHD1, SOS2, TBC1D22B, SLC67A2, LMX1A, GRM6, GALNT11, VSIG10L, DICER1, HECW1, MAPKAPK3, B3GNT2, MFSD1, TRAK1, NLGN4Y, DNMBP, ATG16L1, ARHGEF12, NUP153, CDC14B, CCND1,
TP53INP2, CHST10, WNT16, FBXL5, RAB3B, UGGT1, ITCH, FGF7, CRY2, ARPIN-AP3S2, MS4A3, PPIL6, RAB11FIP1, HDAC11, DCAF17, SNX27, ZXDA, DNAJB9, CTSF, DSG3, ZHX2, CD47, ARB2A, NEUROD1, HPCAL4,
RUNX1, KCND1, GOSR2, SLC2A5, RFT1, C1QTNF7, DRC3, TMEM26, CNTLN, KCNJ14, HAPLN1, IBA57, ATP7B, KRTAP22-2, PTPN9, COX19, PEX2, F2RL2, ZNF561, FAM220A, PLA2G2D, JRK, SAMD4B, CLDN2, TMPRSS3,
KIAA0319, BMPR1B, HLA-DPB1, CDK19, MRPS18B, SUCO, FLRT2, RAP1GAP2, OGT, SPRY3, UPF3B, GOLGA3, KIRREL3, ARPC4-TTLL3, SLC30A3, LHFPL3, NUP50, NR3C1, MSI2, CYFIP2, EXOC8, NOX4, ANKRD28, EMCN, EPG5,
PBX2, SMC6, OPA3, CBX5, ZNF576, FBXO31, NLGN3, STK26, NNAT, WNK4, ATAT1, HNRNPH2, MANEA, TSEN2, MGAT3, LSS, CHST6, GMNC, VPS13B, GNB4, CENPF, CDC42SE1, ZNF581, TENT4B, VEZT,
ARF6, CTNNAL1, SLC2A6, ZNF395, KDM7A, COL15A1, MFN1, KDM5C, SYNCRIP, IKZF2, STRN3, IDS, SNX31, RIC1, VSTM4, DNAJC18, CDK16, BEND7, ARNT, ZIK1, BLCAP, PRAMEF11, LTA, ATF7, KCTD12,
ODAM, MR1, ARF3, GAB1, TBC1D1, UBE2R2, ST6GAL2, CD36, OPRM1, SLC22A23, IFI30, DIXDC1, DUSP5, KCNQ5, IL11RA, FRMD1, ITPRID1, RAB36, EXO1, HOMER1, KCNE1, LCOR, TBC1D15, TNFSF15, RUNDC1,
ZNF592, NALF1, SGK1, CCDC186, TPR, RBM26, SOAT2, FLCN, LDLRAD4, PCSK2, FUT8, MXD1, CD59, SIM1, SENP1, RAD23B, NOP53, AQP1, SCN2B, ZNF230, CXADR, IPO7, RBM15B, UNC13B, FBXO8,
HTR3C, B3GNT9, SAMD12, CBLB, TAF4B, PDXK, RORC, ZNF185, PPP1R3C, EIF4G2, DDHD1, MIEF1, AAK1, PDE4B, LRGUK, TRAK2, CUX1, TECRL, PFN2, RPS6KA6, ABCC11, ACVR1C, ABT1, FAM53B, KATNIP,
PRKCH, OLIG2, GASK1B, FAT3, GABRA4, HEPHL1, TMEM154, NR5A2, G2E3, TMEM8B, GABPA, SYT7, ENPEP, KCNN3, TMEM185B, RAB17, SZT2, CAPN6, PGAP6, ZEB2, KCNE4, WDR20, HLA-DOA, TAOK3, PLEKHA6,
ZNF792, ITPRIPL2, SFTPC, TMEM179, SNX24, LANCL1, ELMO2, CSMD2, KSR2, FZD5, KCNJ2, CXCR1, MOSPD1, PATZ1, IGFBP5, RAB3IP, AK5, DACH2, DTHD1, EGLN1, CCDC3, ACTC1, GPT2, CLYBL, NFIA,
PLEKHA1, AGA, DUSP3, CHI3L1, MTUS2, PSAP, USP2, CSRNP2, GALNT10, RFFL, PLAC4, L2HGDH, ATM, QTMAN, ZXDC, EDARADD, CNNM1, SGPP2, NAA38, HMGB1, TET2, CNTN3, SNED1, HSPA12A, BAAT,
SUV39H2, GPRASP2, ACO1, PDGFRA, ADCYAP1R1, ENKUR, ANKRD34C, KIAA1143, PCDHB7, CLEC3A, NOL9, MTMR6, LRPAP1, SYT2, ZXDB, ORC4, MOB3B, TRIM22, ARID2, TMEM260, IQCJ, CCPG1, KIF5C, C10orf105, KCNG3,
CILK1, LRRFIP1, CSPG5, DTX1, OSBPL6, ZNF865, DCLK1, NRGN, RIMKLA, SLC1A2, DNAJC15, DNAI4, TUBA1A, SLC12A1, POLE3, LSM11, FAM174A, PPFIA2, UBA5, PLXNA4, DNAJC21, THEM4, ELMOD2, SHMT2, PTER,
S100A13, METTL16, IL17RD, CORO1C, SEPSECS, GEMIN5, MGLL, CCDC92, CAMK2D, TMEM237, SYF2, SOX13, MICAL3, ATXN7L1, ADAMTSL1, APEH, SP7, ALDOB, CD5, RMND5A, ACO2, HS3ST1, SLA, SLU7, ASAP1,
RD3, BCAP29, ZNF681, COG6, RAG2, RTF1, XRCC2, ABCA9, NEBL, QKI, LYSET, PLAC1, SAP18, ZSCAN2, ZNF45, NCMAP, ADORA3, HS6ST3, MAP7, MORN3, SNX29, TFAP2A, NAAA, SEPTIN2, POC1B-GALNT4,
IDO2, WDR33, SRGAP2, SLC39A8, ATP10B, KIAA0825, OGFOD1, LAMTOR3, UNC119, SIRT5, DDX6, GALNT1, GBP4, DHRS12, SMTNL2, HACD2, TMED7-TICAM2, SLAMF1, SUFU, FREM1, GRM7, TMTC3, TESK2, ITM2C, SEZ6L,
MMP16, SPATS2L, MAP2
